dolichol phosphate mannose biosynthetic process
Macaca mulatta, Gene Ontology annotations

The chemical reactions and pathways resulting in the formation of dolichol phosphate mannose.

Identifier: GO:0180047
Synonyms: Dol-P-Man biosynthesis; dolichol phosphate mannose biosynthesis; dolichol-P-mannose biosynthesis
Parent terms: is a phospholipid biosynthetic process; is a glycolipid biosynthetic process; is a terpenoid biosynthetic process
Aspect: biological process
Evidence codes: IEA electronic annotation

Genes annotated directly (2):
- DPM1 (dolichyl-phosphate mannosyltransferase subunit 1, catalytic): involved in, IEA
- DPM2 (dolichyl-phosphate mannosyltransferase subunit 2, regulatory): involved in, IEA
